Organism: Mus musculus
Source: MSigDB 2026.2.Mm, GO molecular function

Members (28):
- Dclre1c (DNA cross-link repair 1C)
- Exo5 (exonuclease 5)
- Nme7 (NME/NM23 family member 7)
- Pld3 (phospholipase D family member 3)
- Pole (polymerase (DNA directed), epsilon)
- Isg20 (interferon-stimulated protein)
- Nme5 (NME/NM23 family member 5)
- Aen (apoptosis enhancing nuclease)
- Rexo2 (RNA exonuclease 2)
- Nme1 (NME/NM23 nucleoside diphosphate kinase 1)
- Mgme1 (mitochondrial genome maintenance exonuclease 1)
- Dclre1b (DNA cross-link repair 1B)
- Pold1 (polymerase (DNA directed), delta 1, catalytic subunit)
- Trex1 (three prime repair exonuclease 1)
- Meiob (meiosis specific with OB domains)
- Dclre1a (DNA cross-link repair 1A)
- Nme8 (NME/NM23 family member 8)
- Tatdn1 (TatD DNase domain containing 1)
- Apex1 (apurinic/apyrimidinic endonuclease 1)
- Apex2 (apurinic/apyrimidinic endonuclease 2)
- Pld4 (phospholipase D family member 4)
- Tatdn3 (TatD DNase domain containing 3)
- Exd2 (exonuclease 3'-5' domain containing 2)
- Mre11a (MRE11A homolog A, double strand break repair nuclease)
- Rad9a (RAD9 checkpoint clamp component A)
- Polg (polymerase (DNA directed), gamma)
- Trex2 (three prime repair exonuclease 2)
- Exo1 (exonuclease 1)

Gene list: GOMF_DNA_EXONUCLEASE_ACTIVITY
DNA exonuclease activity
Exact source: GO:0004529
